GOBP_POSITIVE_REGULATION_OF_PROTEIN_UBIQUITINATION
Mus musculus, MSigDB 2026.2.Mm, GO biological process

positive regulation of protein ubiquitination

Exact source: GO:0031398

Members (109):
- Ube2s (ubiquitin-conjugating enzyme E2S)
- Dnaja3 (DnaJ heat shock protein family (Hsp40) member A3)
- Phf23 (PHD finger protein 23)
- Septin4 (septin 4)
- Fbxo4 (F-box protein 4)
- Nmi (N-myc (and STAT) interactor)
- Axin1 (axin 1)
- Ndfip1 (Nedd4 family interacting protein 1)
- Fam107a (family with sequence similarity 107, member A)
- Nhlrc1 (NHL repeat containing 1)
- Birc7 (baculoviral IAP repeat-containing 7)
- Rbx1 (ring-box 1)
- Chfr (checkpoint with forkhead and ring finger domains)
- Rassf1 (Ras association (RalGDS/AF-6) domain family member 1)
- Cdc20 (cell division cycle 20)
- Tspyl5 (testis-specific protein, Y-encoded-like 5)
- Nscme3l (NSE3 homolog, SMC5-SMC6 complex component like)
- Angpt1 (angiopoietin 1)
- Rnf40 (ring finger protein 40)
- Arrdc4 (arrestin domain containing 4)
- Aimp2 (aminoacyl tRNA synthetase complex-interacting multifunctional protein 2)
- Ube2v1 (ubiquitin-conjugating enzyme E2 variant 1)
- Kctd10 (potassium channel tetramerisation domain containing 10)
- Mastl (microtubule associated serine/threonine kinase-like)
- Prkn (parkin RBR E3 ubiquitin protein ligase)
- Inava (innate immunity activator)
- Lrrk2 (leucine-rich repeat kinase 2)
- Arrdc3 (arrestin domain containing 3)
- Hspa5 (heat shock protein family A (Hsp70) member 5)
- Tsg101 (tumor susceptibility gene 101)
- Mapk15 (mitogen-activated protein kinase 15)
- Ube2d1 (ubiquitin-conjugating enzyme E2D 1)
- Ube2v2 (ubiquitin-conjugating enzyme E2 variant 2)
- Rnf111 (ring finger protein 111)
- Mapk8 (mitogen-activated protein kinase 8)
- Rchy1 (ring finger and CHY zinc finger domain containing 1)
- Sphk1 (sphingosine kinase 1)
- Huwe1 (HECT, UBA and WWE domain containing 1)
- Derl1 (Der1-like domain family, member 1)
- Mta1 (metastasis associated 1)
- Laptm5 (lysosomal-associated protein transmembrane 5)
- Spsb4 (splA/ryanodine receptor domain and SOCS box containing 4)
- Rassf5 (Ras association (RalGDS/AF-6) domain family member 5)
- Wfs1 (wolframin ER transmembrane glycoprotein)
- Ndfip2 (Nedd4 family interacting protein 2)
- Pef1 (penta-EF hand domain containing 1)
- Peli1 (pellino 1)
- Fancm (Fanconi anemia, complementation group M)
- Fanci (Fanconi anemia, complementation group I)
- Prickle1 (prickle planar cell polarity protein 1)
- Rps2 (ribosomal protein S2)
- Bcl10 (B cell leukemia/lymphoma 10)
- Amer1 (APC membrane recruitment 1)
- Rnf180 (ring finger protein 180)
- Hamp2 (hepcidin antimicrobial peptide 2)
- Pdcd6 (programmed cell death 6)
- Skp2 (S-phase kinase-associated protein 2)
- Ptpn22 (protein tyrosine phosphatase, non-receptor type 22 (lymphoid))
- Npm1 (nucleophosmin 1)
- Ubb (ubiquitin B)
- Sprtn (SprT-like N-terminal domain)
- Mapk9 (mitogen-activated protein kinase 9)
- Wbp1l (WW domain binding protein 1 like)
- Cry1 (cryptochrome circadian regulator 1)
- Arrb1 (arrestin, beta 1)
- Hspbp1 (HSPA (heat shock 70kDa) binding protein, cytoplasmic cochaperone 1)
- Cblb (Cbl proto-oncogene b)
- Ube3a (ubiquitin protein ligase E3A)
- Klhl40 (kelch-like 40)
- Tbc1d7 (TBC1 domain family, member 7)
- Birc2 (baculoviral IAP repeat-containing 2)
- Gsk3a (glycogen synthase kinase 3 alpha)
- Ddx3x (DEAD box helicase 3, X-linked)
- Ubqln1 (ubiquilin 1)
- Commd1 (COMM domain containing 1)
- Psmd10 (proteasome (prosome, macropain) 26S subunit, non-ATPase, 10)
- Ngf (nerve growth factor)
- Nsmce3 (NSE3 homolog, SMC5-SMC6 complex component)
- Cdk5rap3 (CDK5 regulatory subunit associated protein 3)
- Hdac3 (histone deacetylase 3)
- Senp2 (SUMO/sentrin specific peptidase 2)
- Gabarap (gamma-aminobutyric acid receptor associated protein)
- Gsk3b (glycogen synthase kinase 3 beta)
- Fbxw7 (F-box and WD-40 domain protein 7)
- Fzr1 (fizzy and cell division cycle 20 related 1)
- Cd300ld3 (CD300 molecule like family member D3)
- Mycbp2 (MYC binding protein 2, E3 ubiquitin protein ligase)
- Kdm1a (lysine (K)-specific demethylase 1A)
- Ticam1 (TIR domain containing adaptor molecule 1)
- Hamp (hepcidin antimicrobial peptide)
- Nod2 (nucleotide-binding oligomerization domain containing 2)
- Fgfr3 (fibroblast growth factor receptor 3)
- Birc5 (baculoviral IAP repeat-containing 5)
- Tm9sf5 (transmembrane 9 superfamily member 5)
- Stub1 (STIP1 homology and U-Box containing protein 1)
- Cav1 (caveolin 1, caveolae protein)
- Marchf7 (membrane associated ring-CH-type finger 7)
- Cdc14b (CDC14 cell division cycle 14B)
- Birc3 (baculoviral IAP repeat-containing 3)
- Trib3 (tribbles pseudokinase 3)
- Cul3 (cullin 3)
- Ube2n (ubiquitin-conjugating enzyme E2N)
- Xiap (X-linked inhibitor of apoptosis)
- Fbxo33 (F-box protein 33)
- Pttg1ip (pituitary tumor-transforming 1 interacting protein)
- Dnajb2 (DnaJ heat shock protein family (Hsp40) member B2)
- Bmi1 (Bmi1 proto-oncogene, polycomb ring finger)
- Paxip1 (PAX interacting (with transcription-activation domain) protein 1)
- Ripk2 (receptor (TNFRSF)-interacting serine-threonine kinase 2)
